Organism: Xenopus tropicalis
Source: Alliance of Genome Resources disease annotations
Evidence codes: IEA electronic annotation

Associated genes (1):
- naglu (N-acetylglucosaminidase, alpha): implicated via orthology, IEA based on NAGLU (Hsa)

Disease: Charcot-Marie-Tooth disease axonal type 2V
A Charcot-Marie-Tooth disease type 2 that has material basis in heterozygous mutation in the NAGLU gene on chromosome 17q21.
Identifier: DOID:0110178
Synonyms: autosomal dominant Charcot-Marie-Tooth disease type 2V; CHARCOT-MARIE-TOOTH DISEASE, AXONAL, AUTOSOMAL DOMINANT, TYPE 2V; Charcot-Marie-Tooth disease type 2V; Charcot-Marie-Tooth neuropathy, type 2V; CMT2V
Parent terms: is a Charcot-Marie-Tooth disease type 2; is a autosomal dominant disease
